Organism: Homo sapiens
Source: miEAA, miRPathDB GO Biological process mature

microRNAs (19):
- hsa-miR-106a-5p
- hsa-miR-200c-3p
- hsa-miR-185-5p
- hsa-miR-101-3p
- hsa-miR-200b-3p
- hsa-miR-144-3p
- hsa-miR-18a-5p
- hsa-miR-296-5p
- hsa-miR-27a-3p
- hsa-miR-186-5p
- hsa-miR-429
- hsa-miR-125a-5p
- hsa-miR-424-5p
- hsa-miR-6815-3p
- hsa-miR-106b-3p
- hsa-miR-15a-5p
- hsa-miR-935
- hsa-miR-145-5p
- hsa-miR-199a-5p

microRNA set: positive regulation of transcription from RNA polymerase II promoter in response to hypoxia
